negative regulation of chromatin silencing at silent mating-type cassette (GO:0061186)
Saccharomyces cerevisiae, YeastEnrichr library GO Biological Process 2018

Set type: genes annotated to a Gene Ontology biological process

Genes (11):
WTM2, PHO23, DEP1, SDS3, SIN3, FKH2, SAP30, CTI6, RXT2, RPD3, WTM1
